decreased embryo size (part 1 of 2)
Mus musculus, Mouse Genome Informatics, Mammalian Phenotype annotations of single-gene genotypes

smaller proportions of an embryo compared to littermates or other controls (sensu Mus: up to E14, or the completion of organogenesis)

Identifier: MP:0001698
Synonyms: reduced embryo size; small embryo
Parent terms: is a abnormal embryo size
Child terms with annotated genes: decreased embryo weight (33)

Genes whose perturbation gives this phenotype (648):
- Fdx1: Fdx1<tm1Xch>/Fdx1<tm1Xch> PMID:38251655
- Mycn: Mycn<tm1Fwa>/Mycn<tm1Fwa> PMID:1459450; Mycn<tm1Nagy>/Mycn<tm2.1Nagy> PMID:9635194; Mycn<tm1Par>/Mycn<tm1Par> PMID:1459449; 1 more
- Hhat: Hhat<tm1Ptch>/Hhat<tm1Ptch> PMID:15075292; Hhat<tm2Ptch>/Hhat<tm2Ptch> PMID:15075292; Hhat<Tg(TFAP2A-cre)1Will>/Hhat<Tg(TFAP2A-cre)1Will> PMID:23055936
- Glrx3: Glrx3<Gt(RRF094)Byg>/Glrx3<Gt(RRF094)Byg> PMID:18929570; Glrx3<tm1.1(KOMP)Vlcg>/Glrx3<tm1.1(KOMP)Vlcg>
- Map2k1: Map2k1<Gt(ROSABetageo)J2Chrn>/Map2k1<Gt(ROSABetageo)J2Chrn> PMID:10209122
- Mmachc: Mmachc<tm1.1(NCOM)Mfgc>/Mmachc<tm1.1(NCOM)Mfgc> PMID:32941884
- Jak2: Jak2<tm1Kf>/Jak2<tm1Kf> PMID:16887119
- Vmp1: Vmp1<tm1a(KOMP)Wtsi>/Vmp1<tm1a(KOMP)Wtsi> PMID:31526472
- Mob4 (MOB family member 4, phocein): Mob4<em1(IMPC)J>/Mob4<em1(IMPC)J>
- Kdm6a: Kdm6a<Gt(RRA094)Byg>/Kdm6a<Gt(RRA094)Byg> PMID:23028370; Kdm6a<tm1b(EUCOMM)Wtsi>/Kdm6a<tm1b(EUCOMM)Wtsi> PMID:23028370
- Borcs6: Borcs6<tm1.1(KOMP)Vlcg>/Borcs6<tm1.1(KOMP)Vlcg> PMID:35726782
- Eng: Eng<tm1Dyl>/Eng<tm1Dyl> PMID:10348742; Eng<tm1Hma>/Eng<tm1Hma> PMID:10625534
- Nsun3 (NOL1/NOP2/Sun domain family member 3): Nsun3<tm1.2Tomik>/Nsun3<tm1.2Tomik> PMID:36949224
- Mlst8 (MTOR associated protein, LST8 homolog (S. cerevisiae)): Mlst8<tm1Lex>/Mlst8<tm1Lex> PMID:17141160
- Frs2: Frs2<tm3Scl>/Frs2<tm3Scl> PMID:15870281
- Rnaseh2a: Rnaseh2a<tm1Crh>/Rnaseh2a<tm1Crh> PMID:26880576
- Li (lined): Li/Y PMID:9467016
- Ubiad1: Ubiad1<tm1.1Thka>/Ubiad1<tm1.1Thka> PMID:25127365
- Elf5: Elf5<tm1Plp>/Elf5<tm1Plp> PMID:15829518
- Pdia3: Pdia3<Gt(RST003)Byg>/Pdia3<Gt(RST003)Byg> PMID:20022947
- Rasa1: Rasa1<tm1Paw>/Rasa1<tm1Paw> PMID:7477259; Rasa1<tm2.1Pdk>/Rasa1<tm2.1Pdk> PMID:25283357
- Cdc42: Cdc42<tm1Fwa>/Cdc42<tm1Fwa> PMID:10898977
- Rapgef2: Rapgef2<tm1.1Tkat>/Rapgef2<tm1.1Tkat> PMID:17826737; Rapgef2<tm1.2Hous>/Rapgef2<tm1.2Hous> PMID:20595512
- Cdk13: Cdk13<tm1a(EUCOMM)Hmgu>/Cdk13<tm1a(EUCOMM)Hmgu> PMID:31440507; Cdk13<tm1d(EUCOMM)Hmgu>/Cdk13<tm1d(EUCOMM)Hmgu> PMID:31440507
- Aurkb: Aurkb<tm1.2Mama>/Aurkb<tm2.2Mama> PMID:21613325
- Fhod3: Fhod3<tm1Hsum>/Fhod3<tm1Hsum> PMID:23213483
- Ovol2: Ovol2<tm1Sito>/Ovol2<tm1Sito> PMID:17573777
- Taf13: Taf13<em1(IMPC)J>/Taf13<em1(IMPC)J> PMID:38593904
- Fosl1: Fosl1<tm1Wag>/Fosl1<tm1Wag> PMID:11044407
- Pax3: Pax3<Rwa>/Pax3<Rwa> PMID:28043919
- Chrd: Chrd<tm1Emdr>/Chrd<tm1Emdr> PMID:12810603
- Skic3: Skic3<em1(IMPC)Tcp>/Skic3<em1(IMPC)Tcp>
- Gab1: Gab1<tm1Thir>/Gab1<tm1Thir> PMID:10779359
- Qki: Qki<tm1Imeg>/Qki<tm1Imeg> PMID:14706070; Qki<qk-k2>/Qki<qk-k2> PMID:3410318
- Ddx11: Ddx11<tm1Jiml>/Ddx11<tm1Jiml> PMID:22678773; Ddx11<cetus>/Ddx11<cetus> PMID:22678773; Ddx11<cetus>/Ddx11<tm1Jiml> PMID:22678773
- Ubr4: Ubr4<tm1.1Nkt>/Ubr4<tm1.1Nkt> PMID:23824717
- Nars2: Nars2<em1(IMPC)J>/Nars2<em1(IMPC)J>
- Tcf7l1: Tcf7l1<tm2Efu>/Tcf7l1<tm2Efu> PMID:14668413
- Slc39a4 (solute carrier family 39 (zinc transporter), member 4): Slc39a4<tm1Gka>/Slc39a4<+> PMID:17483098
- Ptk2: Ptk2<tm1Imeg>/Ptk2<tm1Imeg> PMID:7478517; Ptk2<tm1Imeg>/Ptk2<+> PMID:12595342; Ptk2<tm1Heen>/Ptk2<tm1Heen> PMID:19776009
- Itgb8: Itgb8<tm1Lfr>/Itgb8<tm1Lfr> PMID:12050137
- Csk: Csk<tm1Sia>/Csk<tm1Sia> PMID:8513497; Csk<tm1Sor>/Csk<tm1Sor> PMID:7685657; Csk<tm2Sia>/Csk<tm2Sia> PMID:8513497
- Wasf2: Wasf2<tm1Tta>/Wasf2<tm1Tta> PMID:12879075; Wasf2<tm1Fwa>/Wasf2<tm1Fwa> PMID:12853475
- Vcl: Vcl<tm1Eda>/Vcl<tm1Eda> PMID:9486805
- Egfr: Egfr<tm1Rdk>/Egfr<tm1Rdk> PMID:7630400; Egfr<tm1Wag>/Egfr<tm1Wag> PMID:7618085
- Ern1: Ern1<tm1Rjk>/Ern1<tm1Rjk> PMID:15690081; Ern1<tm1Tiw>/Ern1<tm1Tiw> PMID:19805353
- P4ha1 (procollagen-proline, 2-oxoglutarate 4-dioxygenase (proline 4-hydroxylase), alpha 1 polypeptide): P4ha1<tm1Jomy>/P4ha1<tm1Jomy> PMID:17135260
- Ptprj: Ptprj<tm1Taka>/Ptprj<tm1Taka> PMID:12588999
- Smo: Smo<tm1.1Pab>/Smo<tm1.1Pab> PMID:12372301; Smo<bnb>/Smo<bnb> PMID:9636176
- Lrp6: Lrp6<Gw>/Lrp6<Gw> PMID:15384171
- Arf4 (ARF GTPase 4): Arf4<Gt(AY0614)Wtsi>/Arf4<Gt(AY0614)Wtsi> PMID:24586199
- Cops5: Cops5<tm1Jka>/Cops5<tm1Jka> PMID:15299027; Cops5<tm1Fxc>/Cops5<tm1Fxc> PMID:20802511
- Picalm: Picalm<tm1.2Tmae>/Picalm<tm1.2Tmae> PMID:25552701
- Emg1: Emg1<tm1.1Btr>/Emg1<tm1.1Btr> PMID:25708872
- Dnajb6: Dnajb6<Gt(ROSABetageo)6AD1Jcc>/Dnajb6<Gt(ROSABetageo)6AD1Jcc> PMID:10021343
- Aifm1: Aifm1<tm2.1Pngr>/Y PMID:16788063; Aifm1<tm2.1Pngr>/Aifm1<tm2.1Pngr> PMID:16788063
- Ppp1r35: Ppp1r35<tm1.1(KOMP)Vlcg>/Ppp1r35<tm1.1(KOMP)Vlcg> PMID:32628936
- Rdh10: Rdh10<tm1a(KOMP)Wtsi>/Rdh10<tm1a(KOMP)Wtsi> PMID:22319578; Rdh10<tm1a(KOMP)Wtsi>/Rdh10<trex> PMID:22319578; Rdh10<tm1d(KOMP)Wtsi>/Rdh10<tm1d(KOMP)Wtsi> PMID:22319578
- Tnnt2: Tnnt2<tm1Mmto>/Tnnt2<tm1Mmto> PMID:18671960
- Kdm8: Kdm8<tm1Tasu>/Kdm8<tm1Tasu> PMID:22241836; Kdm8<Gt(AZ0518)Wtsi>/Kdm8<Gt(AZ0518)Wtsi> PMID:22402282
- Paxip1 (PAX interacting (with transcription-activation domain) protein 1): Paxip1<tm1Gdr>/Paxip1<tm1Gdr> PMID:12588986; Paxip1<L5Jcs4>/Paxip1<L5Jcs4> PMID:18710940; Paxip1<L5Jcs36>/Paxip1<L5Jcs36> PMID:18710940
- Trim33: Trim33<tm1.2Los>/Trim33<tm1.2Los> PMID:20573697
- Shmu: Shmu/Shmu PMID:15384171
- Gpx4: Gpx4<tm1Yana>/Gpx4<tm1Yana> PMID:12745070
- Cenpu: Cenpu<tm1Hluo>/Cenpu<tm1Hluo> PMID:23724000
- Blm: Blm<tm3Ches>/Blm<tm3Ches> PMID:14642567; Blm<tm1Ches>/Blm<tm1Ches> PMID:9808625
- Cse1l: Cse1l<tm1Ipa>/Cse1l<tm1Ipa> PMID:11564884
- Fastkd5: Fastkd5<tm1.1(KOMP)Vlcg>/Fastkd5<tm1.1(KOMP)Vlcg>
- Adam10: Adam10<tm1Psa>/Adam10<tm1Psa> PMID:12354787
- Thap11: Thap11<em1Poche>/Thap11<em1Poche> PMID:35013307
- Dyrk1a: Dyrk1a<tm1Mla>/Dyrk1a<tm1Mla> PMID:12192061
- Ezh2: Ezh2<em1Jbn>/Ezh2<em1Jbn> PMID:29244146
- Stxbp3: Stxbp3<tm1Yt>/Stxbp3<tm1Yt> PMID:15690082
- Cenpa: Cenpa<tm2Khac>/Cenpa<tm2Khac> PMID:12906131
- Pagr1a: Pagr1a<tm1Kaig>/Pagr1a<tm1Kaig> PMID:24633704
- Bcs1l: Bcs1l<tm1.1(KOMP)Vlcg>/Bcs1l<tm1.1(KOMP)Vlcg>
- Lims1: Lims1<tm1.2Chen>/Lims1<tm1.2Chen> PMID:15798193
- Pth1r (parathyroid hormone 1 receptor): Pth1r<tm1Hmk>/Pth1r<tm1Hmk> PMID:8662561; Pth1r<tm1Hmk>/Pth1r<tm1Hmk> PMID:10696074
- Ywhaq: Ywhaq<Gt(RRR746)Byg>/Ywhaq<Gt(RRR746)Byg> PMID:17145769
- Rspo3: Rspo3<tm1Okam>/Rspo3<tm1Okam> PMID:16963017; Rspo3<tm1.2Jcob>/Rspo3<tm1.2Jcob> PMID:22610508
- Tasp1: Tasp1<tm1.1Jjdh>/Tasp1<tm1.1Jjdh> PMID:16951254
- Pold1: Pold1<tyrn>/Pold1<tyrn> PMID:35876795
- l4Jus30: l4Jus30/l4Jus30 PMID:19267930
- Eipr1: Eipr1<em1(IMPC)J>/Eipr1<em1(IMPC)J>
- Fli1: Fli1<tm1Dkw>/Fli1<tm1Dkw> PMID:10891501
- Ldb1: Ldb1<tm1Lmgd>/Ldb1<tm1Lmgd> PMID:12490556
- Nusap1: Nusap1<tm1.1Gcm>/Nusap1<tm1.1Gcm> PMID:20807801
- Pnpla1: Pnpla1<tm1.1Fpwr>/Pnpla1<tm1.1Fpwr> PMID:27751867
- Klf2: Klf2<tm1Jml>/Klf2<tm1Jml> PMID:9367982
- Bmp5: Bmp5<se-5RD300H>/Bmp5<se-5RD300H> PMID:5021246
- Dld: Dld<tm1Ptl>/Dld<tm1Ptl> PMID:9405644
- Ppp2ca: Ppp2ca<tm1Gotz>/Ppp2ca<tm1Gotz> PMID:9770493; Ppp2ca<tm1.2Nju>/Ppp2ca<tm1.2Nju> PMID:21998041
- Gjc1: Gjc1<tm1.1Kni>/Gjc1<tm1.1Kni> PMID:10903175; Gjc1<tm1Kni>/Gjc1<tm1Kni> PMID:10903175; Gjc1<tm1.2(Gjd2)Kwi>/Gjc1<tm1.2(Gjd2)Kwi> PMID:20930146
- Tsc1: Tsc1<tm1Chdl>/Tsc1<tm1Chdl> PMID:15888477; Tsc1<tm1Hin>/Tsc1<tm1Hin> PMID:11438694
- Becn1: Becn1<tm1Htz>/Becn1<tm1Htz> PMID:14657337
- Mirc1: Mirc1<tm1.2Tyj>/Mirc1<tm1.2Tyj> PMID:18329372; Mirc1<tm1.3Tyj>/Mirc1<tm1.3Tyj> PMID:18329372
- Nprl2: Nprl2<tm1.2Bpt>/Nprl2<tm1.2Bpt> PMID:26166573
- Rrn3 (RRN3 RNA polymerase I transcription factor homolog (yeast)): Rrn3<tm1.2Igt>/Rrn3<tm1.2Igt> PMID:15989966
- Fzr1: Fzr1<Gt(RRJ067)Byg>/Fzr1<Gt(RRJ067)Byg> PMID:19160489
- Shh: Shh<tm1Ptch>/Shh<tm1Ptch> PMID:15075292; Shh<Dsh>/Shh<Dsh> PMID:8270769
- Metap2: Metap2<tm1.2Ccr>/Metap2<tm1.2Ccr> PMID:16790550
- Tle3: Tle3<tm1Jcc>/Tle3<tm1Jcc> PMID:22434868
- Rad9b: Rad9b<tm1Lieb>/Rad9b<tm1Lieb> PMID:20842695; Rad9b<tm1Lieb>/Rad9b<+> PMID:20842695
- F3: F3<tm1Gjb>/F3<tm1Gjb> PMID:8781413
- Hacd2: Hacd2<tm1b(EUCOMM)Hmgu>/Hacd2<tm1b(EUCOMM)Hmgu> PMID:36693621
- nt: nt/nt PMID:9466889
- Ccdc93: Ccdc93<em1(IMPC)J>/Ccdc93<em1(IMPC)J>
- Ppp3r1: Ppp3r1<tm1Grc>/Ppp3r1<tm1Grc> PMID:11439183; Ppp3r1<tm2.1Grc>/Ppp3r1<tm2.1Grc> PMID:15030770
- Rtel1: Rtel1<tm1Pml>/Rtel1<tm1Pml> PMID:15210109
- Ptprb: Ptprb<tm1Gdy>/Ptprb<tm1Gdy> PMID:17360632
- Ndufa13: Ndufa13<tm1Xc>/Ndufa13<tm1Xc> PMID:15367666
- Dab2: Dab2<tm1.1Cpr>/Dab2<tm1.1Cpr> PMID:11927540
- Slk: Slk<Gt(BC0415)Wtsi>/Slk<Gt(BC0415)Wtsi> PMID:24868594
- Tln1: Tln1<tm1Crit>/Tln1<tm1Crit> PMID:11084655; Tln1<tm3Crit>/Tln1<tm3Crit> PMID:11084655
- Mgat1: Mgat1<tm1Jxm>/Mgat1<tm1Jxm> PMID:8187759; Mgat1<tm1Pst>/Mgat1<tm1Pst> PMID:8290590
- Rttn: Rttn<Gt(pGT1.8geo)7Pgr>/Rttn<Gt(pGT1.8geo)7Pgr> PMID:11900971
- Cul1 (cullin 1): Cul1<tm1Rsjo>/Cul1<tm1Rsjo> PMID:10508527; Cul1<tmTye>/Cul1<tmTye> PMID:10531039
- Gcn1: Gcn1<em2Itohk>/Gcn1<em2Itohk> PMID:32324833; Gcn1<em1Itohk>/Gcn1<em1Itohk> PMID:32324833
- Txn2 (thioredoxin 2): Txn2<Gt(OST69169)Lex>/Txn2<Gt(OST69169)Lex> PMID:12529397
- Tefm: Tefm<tm1.2Lrsn>/Tefm<tm1.2Lrsn> PMID:31036713
- Mtx2: Mtx2<em1(IMPC)J>/Mtx2<em1(IMPC)J>
- Mtor: Mtor<flat>/Mtor<flat> PMID:10079223; Mtor<flat>/Mtor<flat> PMID:11707573
- Nasp: Nasp<tm1Mgor>/Nasp<tm1Mgor> PMID:16728391
- Nr5a2: Nr5a2<tm1Lex>/Nr5a2<tm1Lex> PMID:15831456
- Xrcc3: Xrcc3<em4Mjn>/Xrcc3<em4Mjn> PMID:34601382; Xrcc3<em2Mjn>/Xrcc3<em2Mjn> PMID:34601382
- Cybb: Cybb<tm1Din>/? PMID:32655758
- Hemk2 (HemK methyltransferase 2, ETF1 glutamine and histone H4 lysine): N6amt1<tm1Gxu>/N6amt1<tm1Gxu> PMID:20606008
- Gjb2: Gjb2<tm1Kwi>/Gjb2<tm1Kwi> PMID:9508777
- Mnt: Mnt<tm1.1Phu>/Mnt<tm1.1Phu> PMID:12970171
- Ranbp1: Ranbp1<Gt(S17-6E1)1.1Sor>/Ranbp1<Gt(S17-6E1)1.1Sor> PMID:25452572
- Brd2: Brd2<Gt(RRE050)Byg>/Brd2<Gt(RRE050)Byg> PMID:19301389
- Snap25 (synaptosomal-associated protein 25): Snap25<tm1Mcw>/Snap25<tm1Mcw> PMID:11753414
- Thoc1 (THO complex 1): Thoc1<tm2Dwg>/Thoc1<tm2Dwg> PMID:17211872; Thoc1<tm1Dwg>/Thoc1<tm2Dwg> PMID:17211872
- Cited2: Cited2<tm1Ycy>/Cited2<tm1Ycy> PMID:12149478; Cited2<tm1Ycy>/Cited2<+> PMID:12149478; Cited2<tm1.2Dunw>/Cited2<tm1.2Dunw> PMID:17133411
- Ncor1: Ncor1<tm1Rsd>/Ncor1<tm1Rsd> PMID:11030619
- Brca2: Brca2<tm1Arge>/Brca2<tm1Arge> PMID:9171368; Brca2<tm2.1Sks>/Brca2<tm2.1Sks> PMID:35365640; Brca2<tm2.1Sks>/Brca2<tm1Brd> PMID:35365640
- Opa1: Opa1<Q285X>/Opa1<Q285X> PMID:17428816; Opa1<lilr3>/Opa1<lilr3> PMID:20652258
- Il11ra1: Il11ra1<tm1Gos>/Il11ra1<tm1Gos> PMID:9679067
- Hgs (HGF-regulated tyrosine kinase substrate): Hgs<tm1Sor>/Hgs<tm1Sor> PMID:10364163; Hgs<tm1Sug>/Hgs<tm1Sug> PMID:11094085
- Pgp: Pgp<tm1.2Ango>/Pgp<tm1.2Ango> PMID:27731369
- Wdr25: Wdr25<em1(IMPC)J>/Wdr25<em1(IMPC)J>
- Mtch2: Mtch2<tm1Atgr>/Mtch2<tm1Atgr> PMID:20436477
- Katnb1: Katnb1<tm1a(EUCOMM)Hmgu>/Katnb1<tm1a(EUCOMM)Hmgu> PMID:25521379
- Pdpk1: Pdpk1<tm1.2Mlw>/Pdpk1<tm1.2Mlw> PMID:12110585; Pdpk1<tm1Ejm>/Pdpk1<tm1Ejm> PMID:15116068; Pdpk1<tm1Bcol>/Pdpk1<tm1Bcol> PMID:16219676
- Tgfbr2: Tgfbr2<tm1.1Karl>/Tgfbr2<tm1.1Karl> PMID:12091349
- Sephs1: Sephs1<tm1.2Dhat>/Sephs1<tm1.2Dhat> PMID:27208177
- Hsd17b12: Hsd17b12<Gt(A030E06)Wrst>/Hsd17b12<Gt(A030E06)Wrst> PMID:20130115
- Jarid2: Jarid2<jumonji>/Jarid2<jumonji> PMID:10446263; Jarid2<Gt(ROSA)1Gel>/Jarid2<Gt(ROSA)1Gel> PMID:10807864
- Mrpl44: Mrpl44<em1(IMPC)J>/Mrpl44<em1(IMPC)J> PMID:32376682
- Hspg2: Hspg2<tm1Ref>/Hspg2<tm1Ref> PMID:12814946
- Rheb: Rheb<tm1.1Yelg>/Rheb<tm1.1Yelg> PMID:21321084
- Col2a1: Col2a1<tm1Prc>/Col2a1<tm1Prc> PMID:12814946
- Icmt: Icmt<tm1Hzo>/Icmt<tm1Hzo> PMID:12105862
- Chd1: Chd1<tm1b(KOMP)Rsan>/Chd1<tm1b(KOMP)Rsan> PMID:25480920
- Mfn1 (mitofusin 1): Mfn1<tm1Dcc>/Mfn1<tm1Dcc> PMID:12527753
- Lmo4: Lmo4<tm1Thr>/Lmo4<tm2Thr> PMID:14966285; Lmo4<tm1.1Gng>/Lmo4<tm1.1Gng> PMID:15691703
- Mapk7: Mapk7<tm1Kda>/Mapk7<tm1Kda> PMID:12093914; Mapk7<tm1Wnt>/Mapk7<tm1Wnt> PMID:12221099
- Dnajc24 (DnaJ heat shock protein family (Hsp40) member C24): Dnajc24<m1Jkn>/Dnajc24<m1Jkn> PMID:18765564
- Hsd17b7: Hsd17b7<tm1Gibo>/Hsd17b7<tm1Gibo> PMID:18669642; Hsd17b7<tm1Mpo>/Hsd17b7<tm1Mpo> PMID:20185768
- Wnt3a: Wnt3a<tm1Amc>/Wnt3a<vt> PMID:8595882
- Ccdc134: Ccdc134<tm1.2Jhua>/Ccdc134<tm1.2Jhua> PMID:29115376
- Wt1: Wt1<tm1Mlh>/Wt1<tm1Mlh> PMID:18040647
- Prdm1: Prdm1<tm1Rob>/Prdm1<tm1Rob> PMID:15750184; Prdm1<tm2Rob>/Prdm1<tm2Rob> PMID:15750184; Prdm1<tm1.1Clme>/Prdm1<tm1.1Clme> PMID:15750184; 1 more
- Furin: Furin<tm1Ajmr>/Furin<tm1Ajmr> PMID:9811571
- Sp2: Sp2<tm1.2Sus>/Sp2<tm1.2Sus> PMID:20221402
- Foxa2: Foxa2<tm1Dnl>/Foxa2<tm1Dnl> PMID:8069910
- Kif3b: Kif3b<tm1Noh>/Kif3b<tm1Noh> PMID:9865700
- Hic1: Hic1<tm1Sbb>/Hic1<tm1Sbb> PMID:10655551
- Nbn: Nbn<tm1Nus>/Nbn<tm1Nus> PMID:11231126
- Bptf: Bptf<Gt(A012C04)Wrst>/Bptf<Gt(A012C04)Wrst> PMID:18794365; Bptf<tm1.2Cwu>/Bptf<tm1.2Cwu> PMID:18974875
- Cyc1: Cyc1<em1(IMPC)Bay>/Cyc1<em1(IMPC)Bay>
- Gata1: Gata1<tm1Mym>/Y PMID:9139715; Gata1<Plt13>/Y PMID:16966598; Gata1<tm5(GATA3)Sho>/Y PMID:9576834
- Tsg101: Tsg101<tm1Mak>/Tsg101<tm1Mak> PMID:11172041
- Efnb2: Efnb2<tm1And>/Efnb2<tm1And> PMID:11880349; Efnb2<tm1.1Henk>/Efnb2<tm1.1Henk> PMID:15223333
- Pofut1: Pofut1<tm2Pst>/Pofut1<tm1Pst> PMID:16227600
- Gata4: Gata4<tm1Jml>/Gata4<tm1Jml> PMID:9136932; Gata4<tm1Eno>/Gata4<tm1Eno> PMID:9136933
- Fgf3: Fgf3<tm1Mrc>/Fgf3<tm1Mrc> PMID:8223243; Fgf3<tm2Mrc>/Fgf3<tm2Mrc> PMID:8223243
- Pdgfra: Pdgfra<tm2Sor>/Pdgfra<tm2Sor> PMID:9226440; Pdgfra<tm1Sor>/Pdgfra<tm1Sor> PMID:9226440
- Tfb1m: Tfb1m<tm1.2Lrsn>/Tfb1m<tm1.2Lrsn> PMID:19356719
- Tmod1: Tmod1<tm1Vmf>/Tmod1<tm1Vmf> PMID:14657235
- Sdhaf2 (succinate dehydrogenase complex assembly factor 2): Sdhaf2<em1(IMPC)J>/Sdhaf2<em1(IMPC)J>
- Cep20: Cep20<tm1.1(KOMP)Vlcg>/Cep20<tm1.1(KOMP)Vlcg> PMID:33686659
- Dolk: Dolk<em1(IMPC)J>/Dolk<em1(IMPC)J>
- Brca1: Brca1<tm1Bhk>/Brca1<tm1Bhk> PMID:8563759; Brca1<tm1Cxd>/Brca1<tm1Cxd> PMID:9872327; Brca1<tm1Mak>/Brca1<tm1Mak> PMID:8674108; 2 more
- Mecr: Mecr<tm1a(EUCOMM)Wtsi>/Mecr<tm1a(EUCOMM)Wtsi> PMID:28369354; Mecr<tm1d(EUCOMM)Wtsi>/Mecr<tm1d(EUCOMM)Wtsi> PMID:28369354; Mecr<tm1.1(fabI)Akast>/Mecr<tm1.1(fabI)Akast> PMID:28369354
- Myo10: Myo10<m1J>/Myo10<m1J> PMID:29229982
- Zfx: Zfx<tm1Dcp>/Y PMID:9187153; Zfx<tm1Dcp>/Zfx<tm1Dcp> PMID:9187153
- B4galt5: B4galt5<Gt(OST202518)Lex>/B4galt5<Gt(OST202518)Lex> PMID:19114028
- Lemd2: Lemd2<Gt(DD0639)Wtsi>/Lemd2<Gt(DD0639)Wtsi> PMID:25790465
- Chmp5: Chmp5<tm1Gho>/Chmp5<tm1Gho> PMID:16567502
- Dpy30: Dpy30<tm1a(KOMP)Wtsi>/Dpy30<tm1a(KOMP)Wtsi> PMID:25805847
- Fadd: Fadd<tm1Mak>/Fadd<tm1Mak> PMID:9506948
- Fbxw7: Fbxw7<tm1Sje>/Fbxw7<tm1Sje> PMID:14766969
- Tpm1: Tpm1<tm1Jse>/Tpm1<tm1Jse> PMID:9400381
- Lmbrd1: Lmbrd1<tm1.1Bvs>/Lmbrd1<tm1.1Bvs> PMID:27061115
- Ubr5: Ubr5<tm1Ckww>/Ubr5<tm1Ckww> PMID:15282321
- Lama1: Lama1<GT(PST008)Byg>/Lama1<GT(PST008)Byg> PMID:15102706
- Tnf: Tnf<em4Boui>/Tnf<em4Boui> PMID:33210082
- Nsdhl: Nsdhl<Bpa-1H>/Y PMID:15639195; Nsdhl<Bpa-8H>/Y PMID:15639195; Nsdhl<Str-1H>/Y PMID:15639195
- Xrcc1: Xrcc1<tm1Rpe>/Xrcc1<tm1Rpe> PMID:10191063
- Rangap1: Rangap1<Gt(U3neo)1B6Rul>/Rangap1<Gt(U3neo)1B6Rul> PMID:8314081
- Csnk2b: Csnk2b<tm1.2Bb>/Csnk2b<tm1.2Bb> PMID:12529396
- Elof1: Elof1<tm1.1(KOMP)Vlcg>/Elof1<tm1.1(KOMP)Vlcg>
- Rev3l (REV3 like, DNA directed polymerase zeta catalytic subunit): Rev3l<tm1Rwd>/Rev3l<tm1Rwd> PMID:11050392; Rev3l<tm1Msn>/Rev3l<tm1Msn> PMID:11050391
- Nedd4: Nedd4<Gt(XA209)Byg>/Nedd4<Gt(XA209)Byg> PMID:18812566
- Med31: Med31<l11Jus15>/Med31<l11Jus15> PMID:20347762
- Cfl1: Cfl1<tm1.2Wit>/Cfl1<tm1.2Wit> PMID:15649475
- Prl4a1: Prl4a1<tm1Soar>/Prl4a1<tm1Soar> PMID:15545614
- Nfe2l1: Nfe2l1<tm1Ywk>/Nfe2l1<tm1Ywk> PMID:9501099
- Zfr: Zfr<tm1Reb>/Zfr<tm1Reb> PMID:11283266
- 2310011J03Rik: 2310011J03Rik<em1(IMPC)Mbp>/2310011J03Rik<em1(IMPC)Mbp>
- Ehmt2: Ehmt2<Gt(ES62)Feil>/Ehmt2<Gt(ES62)Feil> PMID:18039842
- Smc6: Smc6<Gt(RRT274)Byg>/Smc6<Gt(RRT274)Byg> PMID:23518413
- Myh9: Myh9<tm6.1(EGFP/MYH9*)Rsad>/Myh9<tm6.1(EGFP/MYH9*)Rsad> PMID:21908426
- Ubp1: Ubp1<tm1Jmc>/Ubp1<tm1Jmc> PMID:15282311
- Tsc2: Tsc2<tm1Tno>/Tsc2<tm1Tno> PMID:10096549; Tsc2<tm1Mjg>/Tsc2<tm1Mjg> PMID:17245776
- Vcan (versican): Vcan<Tg(Hoxa1)1Chm>/Vcan<Tg(Hoxa1)1Chm> PMID:9188753; Vcan<em1Hwat>/Vcan<em1Hwat> PMID:31669737
- Men1: Men1<tm1Zqw>/Men1<tm1Zqw> PMID:12782272; Men1<tm1Ctre>/Men1<tm1Ctre> PMID:11158604
- Dag1: Dag1<tm1.1Sabl>/Dag1<tm1.1Sabl> PMID:38616731
- Casp8: Casp8<tm1Yuan>/Casp8<tm1Yuan> PMID:9729047; Casp8<tm1.1Yuan>/Casp8<tm1.1Yuan> PMID:9729047
- Ccnf (cyclin F): Ccnf<tm1.1Sje>/Ccnf<tm1.1Sje> PMID:14993286
- Sec23a: Sec23a<Gt(RRE297)Byg>/Sec23a<Gt(RRE297)Byg> PMID:26494538
- Ufl1: Ufl1<tm1a(EUCOMM)Wtsi>/Ufl1<tm1a(EUCOMM)Wtsi> PMID:25952549
- Ep300: Ep300<tm1Dli>/Ep300<+> PMID:9590171; Ep300<tm1Dli>/Ep300<tm1Dli> PMID:9590171
- Raf1: Raf1<tm1Bacc>/Raf1<tm1Bacc> PMID:11296228; Raf1<tm1Ulb>/Raf1<tm1Ulb> PMID:11296227; Raf1<tm1Zim>/Raf1<tm1Zim> PMID:9767153
- Tfap2c: Tfap2c<tm1.1Hsc>/Tfap2c<tm1.1Hsc> PMID:11940672
- Fktn: Fktn<tm1Ttd>/Fktn<tm1Ttd> PMID:15837576
- Dph3: Dph3<tm1Lepp>/Dph3<tm1Lepp> PMID:16648478
- Myc: Myc<tm1Atp>/Myc<tm1Atp> PMID:11742404; Myc<tm1Jlc>/Myc<tm1Jlc> PMID:12368264
- Fen1: Fen1<tm3Klng>/Fen1<tm3Klng> PMID:18559501
- Bmpr1a: Bmpr1a<tm1Bhr>/Bmpr1a<tm1Bhr> PMID:8543149
- Pdcd10: Pdcd10<tm1.1Wami>/Pdcd10<tm1.1Wami> PMID:20371769
- Ddx6: Ddx6<em1.2Ysa>/Ddx6<em1.2Ysa> PMID:36197846
- Cul4b: Cul4b<tm1.1Yxg>/Y PMID:22606329; Cul4b<tm1.1Yxg>/Cul4b<+> PMID:22606329
- Cert1: Cert1<Gt(RRF047)Byg>/Cert1<Gt(RRF047)Byg> PMID:19139267
- Eno1: Eno1<Gt(ROSABetageo)1Ev>/Eno1<Gt(ROSABetageo)1Ev> PMID:9626503
- Slc31a1: Slc31a1<tm1Djt>/Slc31a1<tm1Djt> PMID:11391005
- Ddx59: Ddx59<em1(IMPC)J>/Ddx59<em1(IMPC)J>
- Rb1: Rb1<tm1Tyj>/Rb1<tm1Tyj> PMID:16449662; Rb1<tm1Dwg>/Rb1<tm1Dwg> PMID:16449662; Rb1<tm1Dwg>/Rb1<tm1Tyj> PMID:16449662
- Lmo2: Lmo2<tm1Thr>/Lmo2<tm1Thr> PMID:8033210
- Wdr24 (WD repeat domain 24): Wdr24<em2Jiguo>/Wdr24<em2Jiguo> PMID:36732624
- Mtpap: Mtpap<tm1.1(KOMP)Vlcg>/Mtpap<tm1.1(KOMP)Vlcg>
- Mthfd1: Mthfd1<tm1.1Rzn>/Mthfd1<tm1.1Rzn> PMID:23704330
- Notch1: Notch1<tm1Con>/Notch1<tm1Con> PMID:7789282; Notch1<tm2Pst>/Notch1<tm2.1Pst> PMID:18227520; Notch1<sot>/Notch1<sot> PMID:21305688
- Rbms1: Rbms1<tm1Hiro>/Rbms1<tm1Hiro> PMID:11737267
- Map2k5: Map2k5<tm1Ctr>/Map2k5<tm1Ctr> PMID:15601854
- Casc3: Casc3<tm1.1(KOMP)Vlcg>/Casc3<tm1.1(KOMP)Vlcg>; Casc3<tm1(KOMP)Vlcg>/Casc3<tm1(KOMP)Vlcg> PMID:27780844
- Traip: Traip<tm1Jarh>/Traip<tm1Jarh> PMID:17927961
- Washc4: Washc4<em1(IMPC)J>/Washc4<em1(IMPC)J>
- Srf: Srf<tm1Nor>/Srf<tm1Nor> PMID:9799237
- Bld: Bld/Bld PMID:448262
- Aars2: Aars2<tm1.1Htyy>/Aars2<tm1.1Htyy> PMID:29228266; Aars2<tm2.1Htyy>/Aars2<tm2.1Htyy> PMID:29228266
- Kcnq1ot1: Kcnq1ot1<tm1.1Mjh>/Kcnq1ot1<+> PMID:12410230; Kcnq1ot1<tm2Mjh>/Kcnq1ot1<+> PMID:18079696
- Lonp1: Lonp1<tm1Otin>/Lonp1<tm1Otin> PMID:25017063
- Hemgn: Hemgn<em1Xguo>/Hemgn<em1Xguo> PMID:35297980
- Smad2: Smad2<tm1Cxd>/Smad2<tm1Cxd> PMID:9689088; Smad2<tm1Enl>/Smad2<tm1Enl> PMID:9655392; Smad2<tm1.2Mwst>/Smad2<tm1.2Mwst> PMID:15452874
- Reck: Reck<tm1Ito>/Reck<tm1Ito> PMID:11747814
- Ctdp1: Ctdp1<em1.1Ntw>/Ctdp1<em1.1Ntw> PMID:33408128
- Pax6: Pax6<Sey>/Pax6<Sey-H> PMID:3794606
- Carm1: Carm1<m9Bei>/Carm1<m9Bei> PMID:23968836; Carm1<m9Bei>/Carm1<m9Bei> PMID:35736367
- Mthfd1l: Mthfd1l<tm1b(EUCOMM)Wtsi>/Mthfd1l<tm1b(EUCOMM)Wtsi> PMID:23267094
- Clpx: Clpx<tm1.1(KOMP)Vlcg>/Clpx<tm1.1(KOMP)Vlcg>
- Ybx1: Ybx1<tm1Ley>/Ybx1<tm1Ley> PMID:15899865; Ybx1<tm1Ley>/Ybx1<tm1Ley> PMID:16954378
- Kif11: Kif11<tm1Much>/Kif11<tm1Much> PMID:18474226
- Elp1: Elp1<Gt(BGB184)Byg>/Elp1<Gt(BGB184)Byg> PMID:19015235; Elp1<tm1Id>/Elp1<tm1Id> PMID:22046433; Elp1<tm1.1Id>/Elp1<tm1.1Id> PMID:22046433
- Grk2: Grk2<tm1Mca>/Grk2<tm1Mca> PMID:8917529
- Itpk1: Itpk1<Gt(DTM066)Byg>/Itpk1<Gt(DTM066)Byg> PMID:19482943
- Procr: Procr<tm1Cte>/Procr<tm1Cte> PMID:12218060
- Csde1 (cold shock domain containing E1, RNA binding): Csde1<tm1Fda>/Csde1<tm1Fda> PMID:28386023
- Dicer1: Dicer1<tm1Ghan>/Dicer1<tm1Ghan> PMID:14528307; Dicer1<tm1Gz>/Dicer1<tm1Gz> PMID:15613470; Dicer1<tm1.1Snj>/Dicer1<tm1.1Snj> PMID:18591425
- Apob: Apob<tm4Sgy>/Apob<tm4Sgy> PMID:9502790
- Ylpm1: Ylpm1<tm1b(KOMP)Wtsi>/Ylpm1<tm1b(KOMP)Wtsi>
- T: T/T
- Tbx1: Tbx1<tm1Pa>/Tbx1<tm1Pa> PMID:11242110
- Apc: Apc<Min>/Apc<Min> PMID:7496034
- Hba: Rhbdf1/Hba<tm2Ajhs>/Rhbdf1/Hba<tm2Ajhs> PMID:17218265
- Nr6a1: Nr6a1<tm1d(EUCOMM)Wtsi>/Nr6a1<tm1d(EUCOMM)Wtsi> PMID:23762465
- Pitx2: Pitx2<tm2Sac>/Pitx2<tm2Sac> PMID:10498698
- Nup98: Nup98<tm1Jvd>/Nup98<tm1Jvd> PMID:11248054
- Pik3ca: Pik3ca<tm1Nbm>/Pik3ca<tm1Nbm> PMID:10196176
- Xbp1: Xbp1<tm1Tiw>/Xbp1<tm1Tiw> PMID:19805353
- Max (Max protein): Max<tm1Rdp>/Max<tm1Rdp> PMID:10640271
- Hgf: Hgf<tm1Kita>/Hgf<tm1Kita> PMID:7854453
- Utp3: Utp3<tm1(KOMP)Vlcg>/Utp3<tm1(KOMP)Vlcg> PMID:35328065
- Pip5k1c: Pip5k1c<Gt(XD096)Byg>/Pip5k1c<Gt(XD096)Byg> PMID:17609388
- Foxh1: Foxh1<tm1Jlw>/Foxh1<tm1Jlw> PMID:11358869
- Mrm3: Mrm3<tm1.1(KOMP)Vlcg>/Mrm3<tm1.1(KOMP)Vlcg>
- Slc34a2: Slc34a2<tm1Khan>/Slc34a2<tm1Khan> PMID:19233126
- Zfp110: Zfp110<tm1Mpin>/Zfp110<tm1Mpin> PMID:10545116
- Gpr107: Gpr107<tm1Brs>/Gpr107<tm1Brs> PMID:24849652
- Prdm15: Prdm15<tm1a(EUCOMM)Wtsi>/Prdm15<tm1a(EUCOMM)Wtsi> PMID:31950080
- Ets2: Ets2<tm1Rgo>/Ets2<tm1Rgo> PMID:9573048
- Mad2l2 (MAD2 mitotic arrest deficient-like 2): Mad2l2<tm1Ymu>/Mad2l2<tm1Ymu> PMID:23463509; Mad2l2<tm1.1Mpz>/Mad2l2<tm1.1Mpz> PMID:24009519
- Ipmk: Ipmk<tm1Yrk>/Ipmk<tm1Yrk> PMID:15939867
- Ndufa9 (NADH:ubiquinone oxidoreductase subunit A9): Ndufa9<em1(IMPC)J>/Ndufa9<em1(IMPC)J>
- Trim37: mul/mul PMID:21305688
- Il6st: Il6st<tm1Kish>/Il6st<tm1Kish> PMID:8552649; Il6st<tm1.1Wme>/Il6st<tm1.1Wme> PMID:9815272
- Tgs1: Tgs1<tm1.2Jkr>/Tgs1<tm1.2Jkr> PMID:22982455
- Mrpl22: Mrpl22<tm1b(KOMP)Mbp>/Mrpl22<tm1b(KOMP)Mbp> PMID:32376682
- Fbxw7as1: Fbxw7as1<tm1Opaz>/Fbxw7as1<tm1Opaz> PMID:16293765
- Exosc1: Exosc1<em1(IMPC)J>/Exosc1<em1(IMPC)J> PMID:37940010
- Sptssa: Sptssa<tm1b(KOMP)Wtsi>/Sptssa<tm1b(KOMP)Wtsi>
- Dzip1 (DAZ interacting protein 1): Dzip1<tm1.1Blnw>/Dzip1<tm1.1Blnw> PMID:23955340
- Pik3c3: Pik3c3<tm1.1Fawa>/Pik3c3<tm1.1Fawa> PMID:21283715
- Pak4: Pak4<tm1Amin>/Pak4<tm1Amin> PMID:14517283; Pak4<tm1Amin>/Pak4<tm1Amin> PMID:19464366
- Poglut1: Poglut1<wsnp>/Poglut1<wsnp> PMID:9636176
- Tjp2: Tjp2<tm1Whun>/Tjp2<tm1Whun> PMID:18172007
- Gadd45gip1: Gadd45gip1<tm1Kong>/Gadd45gip1<tm1Kong> PMID:18200042
- Ddc: Ddc<tm1Umon>/Ddc<tm1Umon> PMID:28973165
- Huwe1: Huwe1<tm1.2Mak>/Y PMID:22213803
- Zfpm1: Zfpm1<tm1Sho>/Zfpm1<tm1Sho> PMID:9553047; Zfpm1<tm2Sho>/Zfpm1<tm2Sho> PMID:9553047
- Tjp1: Tjp1<tm1Sats>/Tjp1<tm1Sats> PMID:18353970
- n-TUtca2: n-TUtca2<tm1Mym>/n-TUtca2<tm1Mym> PMID:15831459
- Erg: Erg<tm2Poet>/Erg<tm2Poet> PMID:22932696
- Numb: Numb<tm1.1Ynj>/Numb<tm1.1Ynj> PMID:10841580
- Surf1: Surf1<tm1Zev>/Surf1<tm1Zev> PMID:12566387
